Organism: Homo sapiens
Source: DisGeNET, all sources
Class: Finding

Score 0.1 to 0.3 (44):
ACTA1, BIN1, CFL2, CHRNA1, CHRNB1, CHRND, CHRNE, COL6A1, COL6A2, COL6A3, COL13A1, DNM2, DPAGT1, GFPT1, KCNA1, LAMB2, LRP4, MUSK, MYF6, MYH7, NEB, RAPSN, RYR1, SCN4A, TNNT1,
TPM2, TPM3, TTN, COLQ, SPEG, KLHL41, POMT1, GMPPB, LMOD3, MTMR14, MYPN, ALG2, PNPT1, KLHL40, ALG14, AK9, DOK7, AGRN, KBTBD13

Disease: Type 1 muscle fiber predominance
UMLS: C1854387
